Organism: Homo sapiens
Source: ChEA3 tissue library, adipose
Content: genes co-expressed with the factor in samples of this tissue

Co-expressed genes (300):
RP11-15J10.8, RREB1, DDX3P1, MPV17L, RP11-9J18.1, ERVW-1, RP11-386I23.1, CCDC169, ADAM32, DMD, SHPRH, ZBTB37, RP11-536C10.3, KMT2C, BCAS3, HERC1, MYCBP2, EFCAB6, HELZ, PSG3, DIP2C-AS1, ZNF471, SMAD2, FBXO15, USF3,
ANO2, INO80C, POTEC, TPH2, CTCFL, UTRN, SLFN12L, EYS, CDR1, TULP4, TIGD1, RP11-124L9.2, ZNF429, BAZ2B, SYNE2, CCSER1, FGF13, ASH1L, HIPK2, SMG1P3, RP11-454F8.2, SZT2, CEACAMP5, CCDC30, ACSM2A,
CYP46A1, ALMS1, IGFL4, TTC34, KALRN, PCDHB13, NOTCH2NLA, FBXL20, NOPCHAP1, HECTD4, ZNF407, ZNF91, XRCC2, SPDYE16, LHFPL5, CHP2, SLC22A25, EPPIN, GALR1, SERBP1P6, ANKRD20A19P, MKRN5P, UGT1A1, VPS13D, ADGB,
SERPINA10, RP11-646I6.3, POTEI, PCBD2, CTD-2554C21.2, TAF8, AGO3, TSEN2, PSG8, RLIMP1, CRYBG3, NFIA, MBD5, CHD9, SPATA6L, SYNE3, DDX43P1, PTPRS, NFX1, ARID1B, LPP, RDH16, CEACAM8, AKR1B15, TRAPPC3L,
FCRL5, RP1-76C18.1, MYLK3, ZNF814, ZNF670-ZNF695, CEACAMP10, PDZD9, RP11-749H20.3, AC008072.1, PSG7, ATF7IP, KCNV1, DDHD1, DRC8, KIF1B, TET1, RBM17P2, KANSL1, ZNF233, ZNF562, GADL1, ZNF493, ARHGAP31, C4BPB, TEX9,
AAK1, MTRFR, TCAF2, ASB4, ZNF264, ZNF782, AC005477.1, HTN1, RP11-10O17.1, RP11-203I2.2, ZNF808, MAK, B4GALNT2, PCDH9, AP002962.1, CAPS2, NRDE2, PSG6, ACSM2B, CSMD3, TLN2, RP11-188C12.2, SOX5, RP11-274B21.1, PSG11,
SMG1, ALG11, SRD5A1, BLTP1, KIAA0825, CPLANE1, PLEKHM3, ARL17B, MYORG, SPATA31G1, C6orf163, CFAP69, RPS27P16, SPINK9, GLB1L3, EGFEM1P, AKAP9, PRDM7, LNPEP, ACSBG1, RP11-484L7.2, C12orf60, MAST4, RP11-216M21.1, BX004987.1,
RP11-183E9.2, CCDC122, OPRM1, TECRL, NPY6RP, ZEB2, FBXL2, PGBD2, MAP3K13, HOOK3, ADAM20, SNRPGP4, AP000769.1, CYB5R5, HSD17B2, MAGI2, KMT2A, TAMM41, PHF3, EFCAB5, INTU, POLR2J3, BMP2KL, MDM4, ZNF442,
CARINH, SHISA9, RPL12P20, CFAP251, NBEAL1, BDP1, OXNAD1, CFL1P1, ZNF236, CFLAR, TSPAN19, CEP350, ATP10B, CCDC144BP, SCART1, RP11-1264N5.1, CEACAM1, PSG1, PDE6A, VPS13B, TEX35, ZNF141, SHOC1, ATAD2B, SCAI,
SMG1P1, CYP3A5, USP6NL, ACACB, SMG1P5, RP11-453N18.1, ANKRD36B, RALGAPA2, DLEU1, SIK2, IQCF3, RPL7L1P9, KIAA2012, RP11-139K1.2, WNK1, DPH6, PHC3, GAB1, RBM28, NPM1P11, RPS26P21, ASB3, XPNPEP3, SLC60A2, EHMT1,
KCNB1, CCDC144A, APLF, ZNF347, EP300, WHAMMP3, LRIG2, CLASP1, RBMS3, KYNU, CCDC7, KIAA1958, DPY19L2P2, ZNF611, POU5F2, LDHAL6CP, FAM193A, YBX1P3, CLN5, NPIPB4, TNRC6B, PCLO, HMBOX1, CTD-2540L5.9, TUT4,
RP11-288K12.1, BRD10, PALM2AKAP2, FMO5, PATE4, VPS13C, DNHD1, KDM5A, WDR93, ITPR2, RP11-144O23.22, KCNC4, MEGF11, REL, RP11-648O15.1, TTN, CCDC148, RP11-680L20.1, RPS4XP5, GSTO2, WDPCP, CYB5R4, HTRA4, BEST3, BRWD1

Transcription factor: ESR2 (estrogen receptor 2)
